# dendrite development

Organism: Mus musculus
Source: Gene Ontology annotations
Aspect: biological process
Evidence codes: IBA biological aspect of ancestor; IDA direct assay; IEA electronic annotation; IGI genetic interaction; IMP mutant phenotype; ISO sequence orthology; ISS sequence or structural similarity

The process whose specific outcome is the progression of the dendrite over time, from its formation to the mature structure.

Genes annotated directly (53):
- Abi2 (abl interactor 2): acts upstream of or within, IMP (occurs in CNS neuron (sensu Vertebrata); occurs in hippocampus CA1) PMID:15572692
- Actl6b (actin-like 6B): involved in, ISS; IEA; ISO
- App (amyloid beta precursor protein): acts upstream of or within, IMP (occurs in pyramidal neuron; occurs in hippocampus CA3) PMID:10188929; IMP (occurs in pyramidal neuron; occurs in cortical layer I) PMID:10188929; IMP (occurs in pyramidal neuron; occurs in dentate gyrus hilus) PMID:10188929; IGI with Aplp2 (occurs in motor neuron; occurs in sternomastoid) PMID:15689559; 1 more
- Baiap2 (brain-specific angiogenesis inhibitor 1-associated protein 2): acts upstream of or within, IMP PMID:19208628
- Bbs1 (Bardet-Biedl syndrome 1): acts upstream of or within, IMP (occurs in olfactory epithelium) PMID:15322545
- Bbs4 (Bardet-Biedl syndrome 4): acts upstream of or within, IMP (occurs in olfactory epithelium) PMID:15322545
- Bcas2 (BCAS2 pre-mRNA processing factor): acts upstream of or within, IGI with Ctnnb1 (occurs in primary dendrite) PMID:27713508; IMP (occurs in forebrain) PMID:27713508
- Bdnf (brain derived neurotrophic factor): acts upstream of or within, IMP (occurs in neuron; occurs in mouse) PMID:12890780
- Caps2 (calcyphosphine 2): acts upstream of or within, IMP (occurs in Purkinje cell) PMID:19238500
- Cd3e (CD3 antigen, epsilon polypeptide): involved in, IMP (occurs in cerebellum; part of cerebellum development) PMID:17502348
- Chat (choline O-acetyltransferase): acts upstream of or within, IMP (occurs in motor neuron) PMID:12441053
- Cit (citron): acts upstream of or within, IMP (occurs in pyramidal neuron; occurs in superior colliculus) PMID:12781320; IMP (occurs in pyramidal neuron; occurs in corpus callosum) PMID:12781320
- Crk (Crk proto-oncogene, adaptor protein): acts upstream of or within, IGI with Crkl PMID:19074029
- Crkl (Crk like proto-oncogene, adaptor protein): acts upstream of or within, IGI with Crk PMID:19074029
- Ctnnb1 (catenin beta 1): acts upstream of or within, IGI with Bcas2 (occurs in primary dendrite) PMID:27713508
- Dab1 (disabled 1): acts upstream of or within, IGI with Reln (occurs in CNS neuron (sensu Vertebrata); occurs in hippocampus) PMID:14715136; IMP (occurs in CNS neuron (sensu Vertebrata); occurs in hippocampus) PMID:14715136
- Dynlt1b (dynein light chain Tctex-type 1B): involved in, ISO
- Fcgr2b (Fc receptor, IgG, low affinity IIb): involved in, IMP (occurs in cerebellum; part of cerebellum development) PMID:17502348
- Fezf2 (Fez family zinc finger 2): acts upstream of or within, IMP (occurs in pyramidal neuron; occurs in cortical layer V) PMID:16314561; IMP (occurs in pyramidal neuron; occurs in cortical layer VI) PMID:16314561
- Flrt1 (fibronectin leucine rich transmembrane protein 1): involved in, IMP PMID:20421966
- Ghrl (ghrelin): acts upstream of or within, IMP (occurs in CNS neuron (sensu Vertebrata); occurs in hippocampus CA1) PMID:16491079; ISO | involved in, ISS
- Gpr37 (G protein-coupled receptor 37): involved in, IMP PMID:25977097
- Gpx4 (glutathione peroxidase 4): acts upstream of or within, IMP PMID:24599700
- Grin3a (glutamate receptor ionotropic, NMDA3A): acts upstream of or within, IMP PMID:9620802
- Hdac2 (histone deacetylase 2): involved in, IMP PMID:18754010
- Igsf9 (immunoglobulin superfamily, member 9): acts upstream of or within, IMP (occurs in CNS neuron (sensu Vertebrata)) PMID:15340157
- Klhl1 (kelch-like 1): acts upstream of or within, IMP PMID:17005861 | involved in, IBA
- Lst1 (leukocyte specific transcript 1): involved in, IDA PMID:11478849; IBA; ISO
- Map1b (microtubule-associated protein 1B): acts upstream of or within, IMP PMID:11581286 | involved in, IBA
- Map2 (microtubule-associated protein 2): acts upstream of or within, IMP PMID:11581286
- Mcf2 (mcf.2 transforming sequence): acts upstream of or within, IMP PMID:11940671
- Mecp2 (methyl CpG binding protein 2): acts upstream of or within, IMP (occurs in pyramidal neuron; occurs in cortical layer III) PMID:15519245; IMP PMID:17532643
- Mpdz (multiple PDZ domain crumbs cell polarity complex component): involved in, IMP PMID:25977097
- Myo6 (myosin VI): acts upstream of or within, IMP PMID:15657400
- Ndp (Norrie disease (pseudoglioma) (human)): acts upstream of or within, IMP (occurs in astrocyte) PMID:30936556
- Nrp1 (neuropilin 1): acts upstream of or within, IMP (occurs in pyramidal neuron; occurs in cerebral cortex) PMID:12852851
- Pak1 (p21 (RAC1) activated kinase 1): acts upstream of or within, IDA PMID:12213441
- Pak3 (p21 (RAC1) activated kinase 3): involved in, IMP PMID:21115725
- Ppp1r9b (protein phosphatase 1, regulatory subunit 9B): acts upstream of or within, IMP PMID:10922077
- Prickle1 (prickle planar cell polarity protein 1): involved in, IMP PMID:23420014
- Prkg1 (protein kinase, cGMP-dependent, type I): acts upstream of or within, IMP (occurs in pyramidal neuron; occurs in cerebral cortex) PMID:16154207
- Ptn (pleiotrophin): involved in, IEA
- Rac1 (Rac family small GTPase 1): acts upstream of or within, IDA PMID:12213441
- Reln (reelin): acts upstream of or within, IGI with Dab1 (occurs in CNS neuron (sensu Vertebrata); occurs in hippocampus) PMID:14715136; IMP (occurs in CNS neuron (sensu Vertebrata); occurs in hippocampus) PMID:14715136
- Scarf1 (scavenger receptor class F, member 1): acts upstream of or within, IDA PMID:15247299 | involved in, IBA
- Slc25a46 (solute carrier family 25, member 46): acts upstream of or within, IMP (occurs in Purkinje cell) PMID:28376086; IMP (occurs in retinal ganglion cell) PMID:28376086; IMP (occurs in Purkinje cell; occurs in cerebellum) PMID:28934388
- Ss18l1 (SS18, nBAF chromatin remodeling complex subunit like 1): acts upstream of or within, IMP PMID:14716005
- Strn (striatin, calmodulin binding protein): involved in, ISO
- Syngap1 (synaptic Ras GTPase activating protein 1 homolog (rat)): acts upstream of or within, IMP (occurs in CNS neuron (sensu Vertebrata); occurs in hippocampus) PMID:15470153
- Tbc1d24 (TBC1 domain family, member 24): acts upstream of or within, IMP (occurs in hippocampal neuron) PMID:30335140; IMP (occurs in cerebral cortex neuron) PMID:30335140
- Trappc4 (trafficking protein particle complex 4): involved in, IDA PMID:11018053
- Tulp1 (TUB like protein 1): involved in, IMP PMID:19218615
- Zfp212 (Zinc finger protein 212): acts upstream of or within, IMP (occurs in Purkinje cell; occurs in cerebellum) PMID:34815492

Genes annotated directly: involved in, IBA (5):
- Map1a (microtubule-associated protein 1 A)
- Map1s (microtubule-associated protein 1S)
- Ntn1 (netrin 1)
- Ntn3 (netrin 3)
- Ntn5 (netrin 5)

Further genes annotated to more specific terms (102):
- Abi1 (abl interactor 1)
- Abitram (actin binding transcription modulator)
- Abl2 (ABL proto-oncogene 2, non-receptor tyrosine kinase)
- Acsl4 (acyl-CoA synthetase long-chain family member 4)
- Afdn (afadin, adherens junction formation factor)
- Arf4 (ARF GTPase 4)
- Arid1b (AT-rich interaction domain 1B)
- Atg16l1 (autophagy related 16 like 1)
- Atg7 (autophagy related 7)
- Atp7a (ATPase, copper transporting, alpha polypeptide)
- Bloc1s6 (biogenesis of lysosomal organelles complex-1, subunit 6, pallidin)
- Btbd3 (BTB domain containing 3)
- Cacna1a (calcium channel, voltage-dependent, P/Q type, alpha 1A subunit)
- Cacna1f (calcium channel, voltage-dependent, alpha 1F subunit)
- Camk2a (calcium/calmodulin-dependent protein kinase II alpha)
- Cc2d1a (coiled-coil and C2 domain containing 1A)
- Cdc42 (cell division cycle 42)
- Cdk5 (cyclin dependent kinase 5)
- Celsr2 (cadherin, EGF LAG seven-pass G-type receptor 2)
- Chrna7 (cholinergic receptor, nicotinic, alpha polypeptide 7)
- Cntnap2 (contactin associated protein-like 2)
- Ctnna2 (catenin alpha 2)
- Ctnnd2 (catenin delta 2)
- Cyth2 (cytohesin 2)
- Dact1 (dishevelled-binding antagonist of beta-catenin 1)
- Dcdc2a (doublecortin domain containing 2a)
- Dclk1 (doublecortin-like kinase 1)
- Dcx (doublecortin)
- Dip2a (disco interacting protein 2 homolog A)
- Dipk1c (divergent protein kinase domain 1C)
- Dlg4 (discs large MAGUK scaffold protein 4)
- Dock10 (dedicator of cytokinesis 10)
- Dock4 (dedicator of cytokinesis 4)
- Dscam (DS cell adhesion molecule)
- Dtnbp1 (dystrobrevin binding protein 1)
- Dvl1 (dishevelled segment polarity protein 1)
- Elavl4 (ELAV like RNA binding protein 4)
- Epha5 (Eph receptor A5)
- Ephb1 (Eph receptor B1)
- Ephb2 (Eph receptor B2)
- Ephb3 (Eph receptor B3)
- Farp1 (FERM, ARH/RhoGEF and pleckstrin domain protein 1)
- Fas (Fas cell surface death receptor)
- Fmn1 (formin 1)
- Fmr1 (fragile X messenger ribonucleoprotein 1)
- Fyn (Fyn proto-oncogene, Src family tyrosine kinase)
- Gabrb3 (GABRB3, gamma-aminobutyric acid type A receptor subunit beta 3)
- Git1 (GIT ArfGAP 1)
- Grip1 (glutamate receptor interacting protein 1)
- Hdac6 (histone deacetylase 6)
- Hprt1 (hypoxanthine phosphoribosyltransferase 1)
- Igf2bp1 (insulin-like growth factor 2 mRNA binding protein 1)
- Ints6 (integrator complex subunit 6)
- Iqsec1 (IQ motif and Sec7 domain 1)
- Itgb1 (integrin beta 1 (fibronectin receptor beta))
- Kidins220 (kinase D-interacting substrate 220)
- Klf7 (Kruppel-like transcription factor 7 (ubiquitous))
- Lrp4 (low density lipoprotein receptor-related protein 4)
- Lrp8 (low density lipoprotein receptor-related protein 8, apolipoprotein e receptor)
- Map6 (microtubule-associated protein 6)
- Mapk8 (mitogen-activated protein kinase 8)
- Mapk8ip2 (mitogen-activated protein kinase 8 interacting protein 2)
- Matn2 (matrilin 2)
- Mef2a (myocyte enhancer factor 2A)
- Mink1 (misshapen-like kinase 1 (zebrafish))
- Myo5b (myosin VB)
- Nck2 (non-catalytic region of tyrosine kinase adaptor protein 2)
- Pak2 (p21 (RAC1) activated kinase 2)
- Pak4 (p21 (RAC1) activated kinase 4)
- Phactr1 (phosphatase and actin regulator 1)
- Picalm (phosphatidylinositol binding clathrin assembly protein)
- Prex2 (phosphatidylinositol-3,4,5-trisphosphate-dependent Rac exchange factor 2)
- Prmt3 (protein arginine N-methyltransferase 3)
- Pten (phosphatase and tensin homolog)
- Rbfox2 (RNA binding protein, fox-1 homolog (C. elegans) 2)
- Rere (arginine glutamic acid dipeptide (RE) repeats)
- Rock2 (Rho-associated coiled-coil containing protein kinase 2)
- Sdc2 (syndecan 2)
- Sema3a (sema domain, immunoglobulin domain (Ig), short basic domain, secreted, (semaphorin) 3A)
- Septin7 (septin 7)
- Shank1 (SH3 and multiple ankyrin repeat domains 1)
- Shank3 (SH3 and multiple ankyrin repeat domains 3)
- Slc11a2 (solute carrier family 11 (proton-coupled divalent metal ion transporters), member 2)
- Slc12a5 (solute carrier family 12, member 5)
- Slc32a1 (solute carrier family 32 (GABA vesicular transporter), member 1)
- Slc9a6 (solute carrier family 9 (sodium/hydrogen exchanger), member 6)
- Slitrk5 (SLIT and NTRK-like family, member 5)
- Spire1 (spire type actin nucleation factor 1)
- Srgap2 (SLIT-ROBO Rho GTPase activating protein 2)
- Sult4a1 (sulfotransferase family 4A, member 1)
- Taok2 (TAO kinase 2)
- Tet1 (tet methylcytosine dioxygenase 1)
- Tmem106b (transmembrane protein 106B)
- Tpbg (trophoblast glycoprotein)
- Trak1 (trafficking protein, kinesin binding 1)
- Trak2 (trafficking protein, kinesin binding 2)
- Uba6 (ubiquitin-like modifier activating enzyme 6)
- Ulk4 (unc-51-like kinase 4)
- Vldlr (very low density lipoprotein receptor)
- Wasl (WASP like actin nucleation promoting factor)
- Wnt7a (WNT family member 7A)
- Zfp365 (zinc finger protein 365)

Identifier: GO:0016358
Parent terms: is a neuron projection development; is a anatomical structure development
Child terms with annotated genes: dendrite regeneration (3); dendrite morphogenesis (90); dendritic spine development (43); basal dendrite development (3); apical dendrite development (1)
